# Tenofovir Metabolism Pathway

Organism: Homo sapiens
Source: PathWhiz, Enrichment Map gene sets

Genes (4):
AK2, NME1, NME2, AK1

Identifier: PW000606
